# developmental delay with short stature, dysmorphic facial features, and sparse hair 1

Organism: Homo sapiens
Source: GenCC gene-disease validity submissions

Genes (2):
- DPH2 (diphthamide biosynthesis 2): supportive (autosomal recessive, Orphanet) PMID:32576952
- DPH1 (diphthamide biosynthesis 1): strong (autosomal recessive, Labcorp Genetics (formerly Invitae)) PMID:14744934 PMID:24895408; strong (autosomal recessive, PanelApp Australia) PMID:25558065 PMID:26220823

Identifier: MONDO:0800438
